Organism: Homo sapiens
Source: ChEA3 tissue library, skin
Content: genes co-expressed with the factor in samples of this tissue

Co-expressed genes (300):
TRIM29, IFFO2, SACK1G, JUP, EVPL, ARHGEF4, INAVA, PKP1, ZBTB7B, CH507-42P11.8, JUNB, PPP1R13L, MFSD2A, ESRP2, PAK6, CLDN1, PPL, LAD1, PLCH2, PER1, ALS2CL, IL36R, SACK1H, NHSL3, PITPNM3,
DLL1, CA12, CASZ1, PKP3, B4GALNT3, COL17A1, SDC1, SPINT1, MYC, MKNK2, PTK2B, CRYBG2, BTG2, CELSR1, ADGRF4, GRHL3, TACC2, ITPRIP, CDC42BPG, LIMK2, ARHGEF5, GRB7, MINK1, SACK1F, BICD2,
NOTCH1, MAPK13, NBEAL2, IRF6, ST14, EVPLL, RAPGEFL1, TACSTD2, ZNF750, EPS8L2, RXRA, CDH1, NOD2, FOXN1, MPZL2, BAIAP2, PLA2G4F, SPTBN2, SEMA3F, EPHB3, HR, DSG3, HIP1R, ZNF185, ARHGAP27,
ITPKC, CAMSAP3, CELSR2, AHNAK2, CBLC, NECTIN1, BICDL1, LLGL2, ESRP1, MARK2, DUOX1, KLF4, TJP2, TNS4, PIM1, LY6D, DUOXA1, PLEKHG5, IMPA2, FAT2, YBX3, GNA15, ITPR3, THBD, SYTL1,
LAMA5, MAST4, PLEKHN1, CEP170B, CDS1, LTB4R2, CEBPA, OVOL2, RBBP8NL, LYPD3, RHOV, EFNB1, KIAA1671, PARD3, FOSL2, ARHGEF34P, MAOA, C6orf132, NIPAL4, SPINT2, MYH14, GJB3, PLEKHG3, ATP2C2, ABLIM2,
FGFR3, ADAM15, ZC3H12A, RALGDS, SACK1B, SFN, WNT3A, ARHGEF37, TENT5B, EFNA3, JAG2, RAB40C, ANO9, MICAL2, TXNIP, NR1D1, KRT17, TINCR, ELMO3, PTK6, PTPRF, PHYHIP, MICALL1, DEF6, TP63,
KHNYN, GRHL1, CNOT12, IRX4, SYNGR2, CNKSR1, EFNA1, SEMA4A, CRYBG1, DSP, GAREM1, MAPKBP1, MYO5B, COBL, EPN2, KLF13, FAM110C, AC007325.2, KLC3, SH3RF2, DDR1, S100A14, COL7A1, DUSP7, SMURF1,
AC093162.5, PLD2, CERS6, GPRC5C, IL20RB, BHLHE40, F2RL1, TMEM63B, SERPINB5, RIPK4, PTPN3, SLC22A23, NDRG1, BSPRY, MYCL, VIPR1, KRT17P1, MAP7, TMEM154, ENTPD2, CERS3, SLC2A1, NOTCH3, DTX2, RNF19B,
IL18, AMN, PIM3, CLCA2, DSC3, REEP4, MYO18A, TMEM45B, ZNF385A, GSDMC, KLK11, BNIPL, SEMA4B, COL4A6, ARHGAP40, HSPB1, S1PR5, TGM1, PLXNA2, PATJ, LMNTD2, CDH3, ANXA8L1, DOCK6, HS3ST6,
N4BP1, GPR87, SSH3, ZBTB16, FRMD4B, IPPK, IL20RA, USH1G, PLA2G4E, OPLAH, KRT5, HAS3, RP11-434D2.11, SH3GLB2, CSRNP1, SUN1, WNT10A, SLC20A2, F11R, PARD6G, PLEKHG6, TMEM61, LRP11, FHIP1A, PLA2G4B,
BNC1, HBEGF, WNT7B, JMJD7-PLA2G4B, NFKBIA, IL22RA1, RALBP1, ADIPOR1, BRD1, DNAJB2, CTNND1, RIOK3, UBAP1, DMKN, MAP3K6, GRK2, HSD11B2, SACK1C, RAB27B, C1orf116, CRB3, OSBPL2, ABLIM1, SOWAHC, PRRG2,
CUL9, IL17RE, CEBPD, WNT4, EPB41L4B, NECTIN4, KDM7A, PRRG4, BCR, CDCP1, TMEM184A, LAMB4, EZR, CLTB, CYB5R1, MST1R, NRARP, RNF144B, MBD2, KRT14, RARG, GM2A, KIFC2, KLF5, TOLLIP

Transcription factor: ETS2 (ETS proto-oncogene 2, transcription factor)
